Organism: Rattus norvegicus
Source: miEAA, GO Annotations indirect mature

microRNAs (15):
rno-miR-100-5p, rno-miR-146a-5p, rno-miR-190a-5p, rno-miR-21-5p, rno-miR-221-5p, rno-miR-222-3p, rno-miR-223-3p, rno-miR-27b-3p, rno-miR-29a-3p, rno-miR-30a-3p, rno-miR-34a-5p, rno-miR-383-5p, rno-miR-99a-5p, rno-miR-99b-5p, rno-miR-9a-5p

microRNA set: cellular response to interleukin-6 (GO:0071354)
